chr8 117354348 117354903
Rattus norvegicus, miEAA, miRBase Cluster precursor

microRNAs (3):
rno-mir-191a, rno-mir-425, rno-mir-191b
